dilated cardiomyopathy 1W
Xenopus laevis, Alliance of Genome Resources disease annotations

A dilated cardiomyopathy that has material basis in mutation in the VCL gene on chromosome 10q22.2.

Identifier: DOID:0110446
Synonyms: CMD1W
Parent terms: is a monogenic disease; is a dilated cardiomyopathy
Evidence codes: IEA electronic annotation

Associated genes (1):
- vcl.S (vinculin S homeolog): implicated via orthology, IEA based on VCL (Hsa)
